# response to X-ray

Organism: Homo sapiens
Source: Gene Ontology annotations
Aspect: biological process
Evidence codes: IBA biological aspect of ancestor; IDA direct assay; IEA electronic annotation; IMP mutant phenotype; ISS sequence or structural similarity; TAS traceable author statement

Any process that results in a change in state or activity of a cell or an organism (in terms of movement, secretion, enzyme production, gene expression, etc.) as a result of X-ray radiation. An X-ray is a form of electromagnetic radiation with a wavelength in the range of 10 nanometers to 100 picometers (corresponding to frequencies in the range 30 PHz to 3 EHz).

Genes annotated directly (7):
- BLM (BLM RecQ like helicase): involved in, IDA PMID:11309417
- BRCC3 (BRCA1/BRCA2-containing complex subunit 3): acts upstream of or within, IDA PMID:14636569
- IKBIP (IKBKB interacting protein): involved in, TAS PMID:15389287
- LIG4 (DNA ligase 4): involved in, IMP PMID:9809069
- MSH2 (mutS homolog 2): involved in, ISS
- XRCC4 (X-ray repair cross complementing 4): involved in, IDA PMID:9242410; IBA; IEA
- XRRA1 (X-ray radiation resistance associated 1): involved in, IDA PMID:12908878

Genes annotated directly: involved in, IEA (4):
CASP3 CCND1 KARS1 RAD51

Further genes annotated to more specific terms (8):
- XRCC6 (X-ray repair cross complementing 6)
- PRAP1 (proline rich acidic protein 1)
- SFRP2 (secreted frizzled related protein 2)
- NUCKS1 (nuclear casein kinase and cyclin dependent kinase substrate 1)
- LCN2 (lipocalin 2)
- SFRP1 (secreted frizzled related protein 1)
- NIPBL (NIPBL cohesin loading factor)
- ATM (ATM serine/threonine kinase)

Identifier: GO:0010165
Synonyms: response to X-ray radiation stimulus
Parent terms: is a response to ionizing radiation
Child terms with annotated genes: cellular response to X-ray (8)
